Organism: Mus musculus
Source: MSigDB 2026.2.Mm, GO molecular function

Members (5):
Aldh1a1, Aldh3a1, Aldh1a3, Aldh3a2, Aldh1a2

Set: GOMF_3_CHLOROALLYL_ALDEHYDE_DEHYDROGENASE_ACTIVITY
3-chloroallyl aldehyde dehydrogenase activity
Exact source: GO:0004028
